Organism: Schizosaccharomyces pombe
Source: PomBase single-locus phenotype annotations

Genes whose perturbation gives this phenotype (1):
- aip1 (actin cortical patch component Aip1): aip1delta (deletion, microscopy) PMID:25451933

Phenotype: abnormal actin filament bundle organization
A cellular process phenotype observed in the vegetative growth phase of the life cycle in which actin filament bundle organization is abnormal. The process normally results in the assembly, arrangement of constituent parts, or disassembly of an actin filament bundle. Actin filament bundles are assemblies of actin filaments organized along a single axis.
Identifier: FYPO:0005979
Synonyms: abnormal actin filament bundle organisation during vegetative growth; abnormal actin filament bundle organization during vegetative growth
Parent terms: is a abnormal actin cytoskeleton organization during vegetative growth
